# uracil transmembrane transport

Organism: Homo sapiens
Source: Gene Ontology annotations
Aspect: biological process
Evidence codes: IDA direct assay

The process in which uracil is transported across a membrane.

Genes annotated directly (3):
- SLC29A1 (solute carrier family 29 member 1 (Augustine blood group)): involved in, IDA PMID:21795683
- SLC29A2 (solute carrier family 29 member 2): involved in, IDA PMID:21795683
- SLC29A3 (solute carrier family 29 member 3): involved in, IDA PMID:19164483

Identifier: GO:1903791
Parent terms: is a uracil transport; is a pyrimidine nucleobase transmembrane transport
